X5C3Z9 (part 4 of 4)
Homo sapiens, GTRD 20.06

Method: at least one ChIP-seq meta-cluster of the factor in the promoter, -1000 to +100 bp from the transcription start site

Bound genes, continued:
RBM3, RBM33, RBM34, RBM38, RBM39, RBM4, RBM42, RBM45, RBM48, RBM4B, RBM5, RBM6, RBM7, RBMS3, RBMX, RBPJ, RBPJL, RC3H2, RCAN3, RCBTB2, RCC1L, RCL1, RCN1, RCN2, RCN3,
RCOR2, RCOR3, RDH13, RDH16, RDM1, RDM1P5, RDUR, RECQL4, RECQL5, REEP3, REEP6, REG1B, REL, REL-DT, RELA, RELL1, RELL2, RELN, RELT, RENBP, REPIN1, REPS1, REPS2, RER1, RERE,
RESP18, RET, RETREG3, RETSAT, REV1, REXO1, REXO4, REXO5, RFC1, RFC2, RFC3, RFC4, RFESD, RFFL, RFKP2, RFNG, RFT1, RFTN1, RFWD3, RFX1, RFX2, RFX3, RFX5, RFX5-AS1, RFX7,
RFXANK, RGCC, RGL1, RGL2, RGMB, RGMB-AS1, RGN, RGP1, RGS1, RGS10, RGS12, RGS14, RGS16, RGS17, RGS19, RGS2, RGS5, RHBDD1, RHBDD2, RHBDD3, RHBDF1, RHCE, RHCG, RHEB, RHEBL1,
RHEX, RHNO1, RHOA, RHOB, RHOBTB3, RHOF, RHOG, RHOQ, RHOT1, RHOT2, RIC1, RIC8A, RIDA, RIF1, RIGI, RIIAD1, RILPL1, RIMS1, RIN1, RIN3, RING1, RINL, RINT1, RIOK2, RIOK3,
RIPK1, RIPK2, RIPOR1, RIPPLY2, RIT1, RITA1, RLIG1, RMC1, RMDN1, RMDN3, RMI1, RMI2, RMND5A, RMND5B, RMP24, RMP64, RMRP, RN7SK, RN7SKP114, RN7SKP132, RN7SKP142, RN7SKP168, RN7SKP175, RN7SKP192, RN7SKP216,
RN7SKP223, RN7SKP253, RN7SKP68, RN7SL1, RN7SL141P, RN7SL150P, RN7SL160P, RN7SL187P, RN7SL211P, RN7SL299P, RN7SL309P, RN7SL316P, RN7SL333P, RN7SL346P, RN7SL372P, RN7SL378P, RN7SL380P, RN7SL387P, RN7SL45P, RN7SL465P, RN7SL473P, RN7SL505P, RN7SL521P, RN7SL525P, RN7SL551P,
RN7SL555P, RN7SL574P, RN7SL678P, RN7SL688P, RN7SL704P, RN7SL774P, RN7SL784P, RN7SL788P, RN7SL798P, RN7SL819P, RN7SL832P, RN7SL856P, RNA5S12, RNA5SP103, RNA5SP104, RNA5SP146, RNA5SP152, RNA5SP155, RNA5SP21, RNA5SP268, RNA5SP280, RNA5SP283, RNA5SP300, RNA5SP373, RNA5SP441,
RNA5SP442, RNA5SP96, RNASE13, RNASE4, RNASEH1, RNASEH1-DT, RNASEH2A, RNASEH2B, RNASEH2C, RNASET2, RND2, RNF10, RNF103, RNF103-CHMP3, RNF11, RNF114, RNF115, RNF123, RNF125, RNF126, RNF130, RNF135, RNF138, RNF14, RNF141,
RNF144A, RNF144B, RNF145, RNF146, RNF149, RNF157, RNF166, RNF168, RNF169, RNF170, RNF175, RNF185, RNF187, RNF19A, RNF2, RNF207, RNF212B, RNF213, RNF214, RNF215, RNF216, RNF216P1, RNF217, RNF220, RNF222,
RNF224, RNF227, RNF25, RNF31, RNF34, RNF38, RNF4, RNF40, RNF41, RNF43, RNF44, RNF6, RNF8, RNFT2, RNH1, RNMT, RNPC3, RNPC3-DT, RNPEP, RNPS1, RNU1-1, RNU1-105P, RNU1-2, RNU1-80P, RNU1-88P,
RNU11, RNU11-3P, RNU12, RNU2-17P, RNU2-18P, RNU2-2, RNU2-63P, RNU4-1, RNU4-2, RNU4ATAC, RNU5A-1, RNU5E-1, RNU5E-4P, RNU5E-6P, RNU5F-1, RNU6-1, RNU6-105P, RNU6-1081P, RNU6-1095P, RNU6-1116P, RNU6-111P, RNU6-1187P, RNU6-1216P, RNU6-1281P, RNU6-1306P,
RNU6-132P, RNU6-135P, RNU6-137P, RNU6-2, RNU6-216P, RNU6-24P, RNU6-268P, RNU6-294P, RNU6-304P, RNU6-315P, RNU6-317P, RNU6-31P, RNU6-351P, RNU6-418P, RNU6-441P, RNU6-44P, RNU6-469P, RNU6-481P, RNU6-535P, RNU6-539P, RNU6-561P, RNU6-696P, RNU6-752P, RNU6-795P, RNU6-840P,
RNU6-856P, RNU6-883P, RNU6-893P, RNU6-9, RNU6-920P, RNU6-921P, RNU6-92P, RNU6ATAC, RNU7-190P, RNU7-27P, RNU7-4P, RNU7-57P, RNU7-60P, RNU7-74P, RNVU1-14, RNVU1-15, RNVU1-19, RNVU1-21, RNVU1-22, RNVU1-27, RNVU1-4, RNVU1-6, RNY1P12, RNY3P11, RNY4,
ROBO3, ROCK1, ROCK1P1, ROGDI, ROM1, ROMO1, ROPN1L, RORA-AS1, RORB, RP1, RP9P, RPA2, RPA3, RPAIN, RPAP1, RPAP3, RPF2, RPF2P2, RPGRIP1, RPH3AL, RPL10A, RPL10P15, RPL12P37, RPL13, RPL13AP27,
RPL14, RPL15, RPL17, RPL17-C18orf32, RPL17P41, RPL17P46, RPL18, RPL18A, RPL18AP4, RPL18P12, RPL19, RPL21, RPL21P122, RPL22, RPL22L1, RPL23A, RPL23AP29, RPL23AP5, RPL23AP65, RPL23AP82, RPL24, RPL26, RPL26L1, RPL26L1-AS1, RPL26P13,
RPL26P5, RPL27, RPL27A, RPL27AP3, RPL28, RPL29, RPL3, RPL30, RPL30P12, RPL31, RPL31P10, RPL31P20, RPL31P21, RPL31P49, RPL32, RPL32P3, RPL34P20, RPL35, RPL35AP30, RPL36, RPL36A, RPL36A-HNRNPH2, RPL36AP48, RPL37, RPL38,
RPL39, RPL39L, RPL4, RPL5, RPL6, RPL7AP21, RPL7AP33, RPL7AP60, RPL7AP83, RPL7L1, RPL7P28, RPL7P5, RPL8, RPL8P5, RPL9P10, RPLP0, RPLP0P10, RPLP2, RPLP2P4, RPN1, RPP14, RPP30, RPP38, RPP38-DT, RPP40,
RPPH1, RPRD1A, RPRD1B, RPS10P5, RPS12P18, RPS14, RPS15, RPS15A, RPS15AP37, RPS15AP6, RPS16, RPS17, RPS17P7, RPS18, RPS2, RPS20P28, RPS21, RPS21-DT, RPS23, RPS23P8, RPS24, RPS24P12, RPS25, RPS26P45, RPS27,
RPS27A, RPS28, RPS29, RPS29P22, RPS29P4, RPS2P16, RPS2P20, RPS2P32, RPS2P42, RPS3, RPS3A, RPS4X, RPS5, RPS6, RPS6KA1, RPS6KA2, RPS6KA3, RPS6KA5, RPS6KA6, RPS6KB1, RPS6KB2, RPS6KL1, RPS7, RPS8, RPS9,
RPSA, RPSAP31, RPTOR, RPUSD2, RPUSD3, RPUSD4, RRAGB, RRAGC, RRAGC-DT, RRAGD, RRBP1, RREB1, RRM2, RRM2B, RRN3, RRN3P1, RRP1, RRP12, RRP1B, RRP36, RRP8, RRP9, RRS1, RRS1-DT, RSAD1,
RSBN1L, RSF1, RSL1D1, RSPH1, RSPH3, RSRC1, RSRC2, RSRP1, RSU1, RTBDN-AS1, RTCA, RTF2, RTL10, RTL5, RTL6, RTL8A, RTL8C, RTN2, RTN4, RTN4IP1, RTN4R, RUBCN, RUBCNL, RUFY1, RUFY2,
RUNDC1, RUNDC3A, RUNX1T1, RUNX2, RUNX3, RUSC1, RUSC1-AS1, RUSF1, RUSF1-DT, RUVBL1, RUVBL2, RWDD1, RWDD2B, RXRA, RYK, S100A1, S100A11, S100A13, S100A16, S100A2, S100A4, S100A7, S100P, S100PBP, S1PR1,
S1PR2, SAC3D1, SACK1A, SACK1G, SAE1, SAFB2, SAG, SAMD10, SAMD12, SAMD13, SAMD3, SAMD4A, SAMD4B, SAMD8, SAMHD1, SAMTOR, SANBR, SAP130, SAP30, SAP30-DT, SAP30BP, SAP30L, SAP30L-AS1, SAR1A, SAR1B,
SARAF, SARNP, SARS1, SARS2, SASH1, SAT2, SATB1, SATB2, SAXO2, SAXO5, SAYSD1, SBDS, SBDSP1, SBF1, SBF1P2, SBF2, SBF2-AS1, SBK2, SBNO1-AS1, SBNO2, SC5D, SCAANT1, SCAF1, SCAF8, SCAMP3,
SCAMP4, SCAMP5, SCAND3, SCAND3-AS1, SCAND3P1, SCAP, SCARB1, SCARNA13, SCARNA16, SCARNA17, SCARNA5, SCARNA6, SCART1, SCAT1, SCAT2, SCCPDH, SCD, SCFD1, SCFD2, SCG5, SCIMP, SCIRT, SCLY, SCML1, SCML4,
SCN4B, SCN5A, SCN9A, SCNN1A, SCO1, SCOC, SCP2, SCPEP1, SCRIB, SCRN2, SCRN3, SCTR, SCUBE1, SCUBE1-AS1, SCYL1, SCYL2, SCYL3, SDAD1, SDAD1P1, SDC1, SDC3, SDCBP, SDCBP2, SDCBP2-AS1, SDCCAG8,
SDE2, SDF2, SDF2L1, SDF4, SDHA, SDHAF3, SDHAP1, SDHAP2, SDHC, SDHD, SDK2, SDR39U1, SDSL, SEC11A, SEC11C, SEC13, SEC14L1, SEC14L1P1, SEC14L2, SEC14L5, SEC16A, SEC1P, SEC22C, SEC23IP, SEC24A,
SEC24B, SEC24B-AS1, SEC24C, SEC24D, SEC31A, SEC31B, SEC61A1, SEC61A2, SEC61G, SEC61G-DT, SEC62, SEC63, SECISBP2, SEH1L, SEL1L, SEL1L3, SELENOF, SELENOH, SELENOK, SELENOM, SELENON, SELENOOLP, SELENOS, SELL, SELPLG,
SEMA3B, SEMA3D, SEMA3E, SEMA3F, SEMA4A, SEMA4B, SEMA4C, SEMA4D, SEMA4F, SEMA4G, SEMA6A-AS1, SEMA6B, SEMA6C, SENP1, SENP2, SENP3, SENP7, SENP8, SEPHS2, SEPSECS, SEPTIN1, SEPTIN11, SEPTIN2, SEPTIN5, SEPTIN7,
SEPTIN7-DT, SEPTIN7P13, SEPTIN7P2, SEPTIN7P9, SEPTIN9, SERAC1, SERF2, SERGEF, SERHL2, SERINC4, SERINC5, SERPINB1, SERPINB6, SERPINB8, SERPINE2, SERPINF1, SERPING1, SERPINH1, SERPINI1, SERTAD2, SERTAD3, SERTAD3-AS1, SESN1, SET, SETD1A,
SETD5, SETD6, SETD9, SETDB1, SETDB2, SETMAR, SETX, SEZ6, SF1, SF3A1, SF3A2, SF3A3, SF3B1, SF3B2, SF3B3, SF3B4, SF3B5, SF3B6, SFI1, SFMBT1, SFPQ, SFR1, SFT2D1, SFT2D2, SFT2D3,
SFTPC, SFTPD, SFXN2, SFXN4, SFXN5, SGCD, SGK1, SGK2, SGK3, SGMS1, SGO2, SGPL1, SGSH, SGSM1, SGSM2, SGSM3, SGTA, SGTB, SH2B3, SH2D2A, SH2D3A, SH2D3C, SH2D5, SH2D7, SH3BGR,
SH3BGRL, SH3BP1, SH3BP5, SH3BP5L, SH3GL1, SH3KBP1, SH3PXD2B, SH3RF1, SH3RF2, SH3TC1, SH3TC2, SH3TC2-DT, SH3YL1, SHB, SHBG, SHC1, SHCBP1, SHD, SHF, SHKBP1, SHLD1, SHLD3, SHMT1, SHMT2, SHOC1,
SHOC2, SHPK, SHQ1, SIAH1, SIDT2, SIGIRR, SIGLEC1, SIGLEC10, SIGLEC12, SIGLEC15, SIGLEC6, SIGLECL1, SIGMAR1, SIK3, SIKE1, SIL1, SIN3A, SIN3B, SINHCAF, SIPA1, SIPA1L1, SIRAL1, SIRPB1, SIRPB2, SIRT1,
SIRT3, SIRT4, SIRT6, SIX2, SIX5, SKA1, SKA2, SKAP2, SKIC2, SKIC3, SKIL, SKP2, SLA, SLAIN1, SLAMF1, SLAMF7, SLC10A7, SLC11A1, SLC11A2, SLC12A2, SLC12A2-DT, SLC12A4, SLC12A5, SLC12A5-AS1, SLC12A7,
SLC14A1, SLC16A1, SLC16A14, SLC16A3, SLC16A5, SLC16A7, SLC17A5, SLC17A7, SLC17A9, SLC18B1, SLC19A1, SLC19A2, SLC19A3, SLC1A1, SLC1A2-AS1, SLC1A3, SLC1A4, SLC1A5, SLC1A6, SLC20A1, SLC20A2, SLC22A16, SLC22A20P, SLC22A23, SLC22A31,
SLC22A4, SLC22A5, SLC23A1, SLC23A2, SLC24A1, SLC25A1, SLC25A10, SLC25A12, SLC25A17, SLC25A19, SLC25A22, SLC25A23, SLC25A24, SLC25A25, SLC25A26, SLC25A28, SLC25A29, SLC25A3, SLC25A32, SLC25A33, SLC25A35, SLC25A36, SLC25A37, SLC25A43, SLC25A44,
SLC25A46, SLC25A5, SLC25A51, SLC25A53, SLC25A6, SLC26A11, SLC26A2, SLC26A6, SLC27A1, SLC27A3, SLC27A4, SLC27A5, SLC27A6, SLC29A1, SLC29A3, SLC2A1-DT, SLC2A14, SLC2A3, SLC2A4RG, SLC2A5, SLC2A6, SLC2A8, SLC2A9, SLC30A1, SLC30A3,
SLC30A5, SLC30A7, SLC30A9, SLC31A2, SLC33A1, SLC33A2, SLC34A2, SLC35A1, SLC35A2, SLC35A3, SLC35B1, SLC35B2, SLC35B3, SLC35B4, SLC35D4, SLC35E1, SLC35E2B, SLC35E4, SLC35F2, SLC35F6, SLC35G1, SLC36A4, SLC37A1, SLC37A2, SLC37A3,
SLC37A4, SLC38A1, SLC38A12, SLC38A2, SLC38A2-AS1, SLC38A4-AS1, SLC38A5, SLC38A6, SLC38A7, SLC38A9, SLC39A1, SLC39A11, SLC39A12-AS1, SLC39A13, SLC39A14, SLC39A3, SLC39A4, SLC39A6, SLC39A9, SLC3A2, SLC40A1, SLC41A1, SLC41A2, SLC41A3, SLC41A3-AS1,
SLC43A1, SLC43A3, SLC44A1, SLC44A2, SLC44A4, SLC45A3, SLC45A4, SLC48A1, SLC49A3, SLC49A4, SLC4A11, SLC4A1AP, SLC4A2, SLC4A4, SLC4A5, SLC4A7, SLC4A8, SLC50A1, SLC51A, SLC52A2, SLC5A3, SLC5A6, SLC5A7, SLC60A1, SLC60A2,
SLC60A2-DT, SLC66A1, SLC66A2, SLC66A3, SLC67A1, SLC67A1-AS, SLC67A2, SLC68A1, SLC6A1, SLC6A12, SLC6A6, SLC71A1, SLC75A1, SLC7A1, SLC7A10, SLC7A11, SLC7A5, SLC7A5P1, SLC7A6, SLC7A6OS, SLC7A7, SLC8A2, SLC9A1, SLC9A3-OT1, SLC9A3P2,
SLC9A6, SLC9A7, SLC9A7P1, SLC9B1, SLC9D1, SLCO2B1, SLCO3A1, SLF1, SLF2, SLFN11, SLFN12L, SLFN13, SLFN5, SLFNL1, SLK, SLMAP, SLN, SLTM, SLU7, SLX4, SLX9, SMAD2, SMAD3, SMAD5, SMAD6,
SMAD7, SMAGP, SMAP1, SMAP2, SMARCA2, SMARCA4, SMARCA5, SMARCAD1, SMARCAD1-DT, SMARCAL1, SMARCC1, SMARCC2, SMARCD1, SMARCD2, SMARCD3, SMARCE1P1, SMC1A, SMC2, SMC3, SMC4, SMC5, SMC6, SMCHD1, SMCR8, SMDT1,
SMG1, SMG1P1, SMG1P3, SMG1P5, SMG6, SMG7, SMG9, SMIM1, SMIM10L1, SMIM12, SMIM14, SMIM14-DT, SMIM19, SMIM2-AS1, SMIM20, SMIM24, SMIM29, SMIM29-AS1, SMIM5, SMIM7, SMKR1, SMOC2, SMPD2, SMPD3, SMPD4BP,
SMTN, SMTNL2, SMU1, SMUG1, SMURF1, SMYD2, SMYD5, SNAI1, SNAI2, SNAI3-AS1, SNAP23, SNAP47, SNAPC1, SNAPC2, SNAPC3, SNAPC4, SNAPC5, SNAPIN, SNHG1, SNHG10, SNHG11, SNHG12, SNHG15, SNHG16, SNHG17,
SNHG19, SNHG20, SNHG25, SNHG29, SNHG31, SNHG32, SNHG33, SNHG4, SNHG7, SNHG8, SNIP1, SNORA11G, SNORA13, SNORA14B, SNORA16A, SNORA24, SNORA24B, SNORA26, SNORA48, SNORA50C, SNORA58B, SNORA5C, SNORA62, SNORA71D, SNORA73A,
SNORA73B, SNORA77B, SNORA78, SNORA80E, SNORA9, SNORD104, SNORD118, SNORD12C, SNORD14D, SNORD14E, SNORD15A, SNORD18C, SNORD1C, SNORD2, SNORD22, SNORD25, SNORD26, SNORD27, SNORD30, SNORD3J, SNORD41, SNORD42B, SNORD46, SNORD48, SNORD49A,
SNORD53B, SNORD55, SNORD58A, SNORD58B, SNORD60, SNORD63, SNORD72, SNORD84, SNPH, SNRK, SNRNP200, SNRNP25, SNRNP40, SNRNP48, SNRNP70, SNRPA, SNRPA1, SNRPA1-DT, SNRPB, SNRPB2, SNRPC, SNRPD1, SNRPD2, SNRPD3, SNRPE,
SNRPF, SNRPF-DT, SNTA1, SNTB1, SNTB2, SNX10, SNX10-AS1, SNX12, SNX13, SNX15, SNX16, SNX17, SNX22, SNX24, SNX27, SNX29, SNX30, SNX30-DT, SNX32, SNX4, SNX5, SNX6, SNX7, SNX8, SOAT1,
SOBP, SOCS2, SOCS3, SOCS3-DT, SOCS4, SOCS5, SOCS7, SOD1, SOD2, SOD3, SON, SORBS1, SORBS3, SORD, SORL1, SOS1, SOS2, SOX2-OT, SOX5-AS1, SOX7, SOX9-AS1, SP1, SP100, SP110, SP2,
SP3, SP4, SPACA1, SPACA6, SPAG1, SPAG4, SPAG5, SPAG7, SPAG8, SPAG9, SPART, SPART-AS1, SPAST, SPATA1, SPATA13-AS1, SPATA2, SPATA20, SPATA24, SPATA2L, SPATA32, SPATA33, SPATA41, SPATA7, SPATC1, SPATS2,
SPCS1, SPCS2, SPDEF, SPDYC, SPECC1, SPECC1-DT, SPECC1L, SPECC1L-ADORA2A, SPEF1, SPEG, SPEN, SPG11, SPG21, SPHK1, SPHK2, SPICE1, SPIN3, SPIN4, SPINDOC, SPINK4, SPINK9, SPINT1, SPINT2, SPIRE1, SPIRE2,
SPMAP2, SPMIP2, SPNS1, SPNS3, SPOCD1, SPOCK2, SPOCK3, SPON2, SPOP, SPOPL, SPPL2A, SPPL2B, SPPL3, SPRED2, SPRED3, SPRING1, SPRTN, SPRY2, SPRYD3, SPRYD4, SPRYD7, SPRYD7P1, SPSB1, SPTAN1, SPTB,
SPTBN1, SPTBN2, SPTBN4, SPTLC1, SPTY2D1, SRBD1, SRCIN1, SRD5A1, SRD5A3, SRD5A3-AS1, SREBF1, SREBF2, SREK1, SREK1IP1, SRF, SRFBP1, SRGAP1, SRGAP3, SRL, SRP14, SRP14-DT, SRP19, SRP54, SRP68, SRP72,
SRP9, SRPK1, SRPK2, SRPRA, SRR, SRRD, SRRM1, SRRM2, SRRM3, SRRM5, SRSF1, SRSF10, SRSF11, SRSF2, SRSF5, SRSF9, SS18L2, SSB, SSBL3P, SSBP1, SSBP2, SSBP3, SSBP4, SSC4D, SSH1,
SSH2, SSH3, SSNA1, SSR1, SSR2, SSR3, SSR4, SSR4P1, SSRP1, SSTR5-AS1, SSU72, SSU72-AS1, ST14, ST20, ST20-MTHFS, ST3GAL1, ST3GAL2, ST3GAL3, ST3GAL4, ST3GAL5, ST3GAL6, ST6GAL1, ST6GALNAC2, ST6GALNAC3, ST6GALNAC4,
ST6GALNAC6, ST7-AS1, ST7-OT4, ST7L, ST8SIA1, STAC2, STAG2, STAG3, STAG3L3, STAG3L4, STAG3L5P, STAM, STAM-DT, STAP1, STAP2, STARD13, STARD3, STARD3NL, STARD4, STARD5, STAT1, STAT2, STAT3, STAT4, STAT4-AS1,
STAT5B, STBD1, STC2, STEAP1, STEAP3, STIL, STIM1, STIM2, STIMATE, STING1, STIP1, STK10, STK11, STK11IP, STK16, STK17A, STK17B, STK24, STK25, STK32C, STK33, STK35, STK36, STK38L, STK4,
STK40, STMN1, STMN3, STMP1, STOM, STOML1, STON1, STON2, STOX1, STPG1, STRADA, STRAP, STRBP, STRN, STT3A, STT3A-AS1, STT3B, STUB1, STUB1-DT, STX11, STX12, STX16, STX16-NPEPL1, STX17, STX18,
STX18-AS1, STX2, STX4, STX6, STX8, STXBP1, STXBP2, STXBP5, STXBP5-AS1, STXBP5L, STXBP6, STYK1, STYX, STYXL1, SUB1, SUCLA2, SUCLA2-AS1, SUCLG1, SUCLG2, SUCLG2-DT, SUCNR1, SUDS3, SUGCT, SUGP1, SUGP2,
SUGT1, SUGT1-DT, SUGT1P3, SUGT1P4-STRA6LP, SUGT1P4-STRA6LP-CCDC180, SULT1A2, SULT1C4, SULT4A1, SULT6B1, SUMF2, SUMO1, SUMO3, SUN1, SUN2, SUN3, SUOX, SUPT20H, SUPT3H, SUPT4H1, SUPT5H, SUPT6H, SUPT7L, SUPV3L1, SURF6, SUSD4,
SUSD6, SVBP, SVIL, SVIL-AS1, SVIP, SVOP, SWAP70, SWSAP1, SWT1, SYCP2, SYF2, SYK, SYMPK, SYN1, SYN3, SYNC, SYNCRIP, SYNE1, SYNGAP1, SYNGR3, SYNGR4, SYNJ2-IT1, SYNM, SYNPO2, SYNPO2L-AS1,
SYNPR-AS1, SYNRG, SYPL1P2, SYPL2, SYS1, SYS1-DBNDD2, SYT14, SYT5, SYT7, SYT8, SYVN1, SZRD1, SZT2, TAB1, TAB2, TACC1, TACC3, TACO1, TACR1, TADA1, TADA2A, TAF10, TAF12, TAF13, TAF15,
TAF1A, TAF1A-AS1, TAF1B, TAF1D, TAF2, TAF4, TAF4B, TAF5, TAF5L, TAF6, TAF6L, TAF7, TAF8, TAF9, TAFA2, TAFA5, TAFAZZIN, TAGLN, TAGLN2, TAL1, TALDO1, TANC1, TANGO2, TAOK2, TAPBPL,
TAPT1, TAPT1-AS1, TARBP1, TARBP2, TARDBP, TARID, TARS1, TARS2, TARS3, TAS2R10, TASOR, TASOR2, TAT-AS1, TATDN2, TATDN3, TAX1BP3, TBC1D10A, TBC1D10C, TBC1D13, TBC1D14, TBC1D15, TBC1D16, TBC1D17, TBC1D19, TBC1D20,
TBC1D22A, TBC1D22B, TBC1D24, TBC1D25, TBC1D26, TBC1D2B, TBC1D30, TBC1D32, TBC1D4, TBC1D5, TBC1D8, TBC1D8-AS1, TBC1D9, TBCA, TBCB, TBCC, TBCCD1, TBCD, TBCEL, TBCK, TBK1, TBKBP1, TBL1X, TBL1XR1, TBL3,
TBPL1, TBR1, TBX10, TBX15, TBX4, TBX6, TBXAS1, TCAF1, TCAIM, TCAP, TCEA1, TCEA2, TCEAL9, TCERG1, TCERG1L, TCF19, TCF24, TCF25, TCF3, TCF7, TCF7L1-IT1, TCF7L2, TCFL5, TCHP, TCIRG1,
TCN2, TCOF1, TCP1, TCP11L1, TCP11L2, TCTN1, TCTN2, TCTN3, TDG, TDP2, TDRD3, TDRD7, TDRD9, TDRKH, TDRKH-AS1, TEAD2, TEC, TECPR1, TECR, TEDC1, TEDC2, TEF, TEKT3, TELO2, TEN1-CDK3,
TENM4, TENT2, TENT4A, TENT4B, TENT5C, TENT5C-DT, TEP1, TEPSIN, TERF1, TERF2, TERT, TESC, TESK2, TESMIN, TESPA1, TET3, TEX10, TEX14, TEX19, TEX22, TEX261, TEX264, TEX30, TEX38, TEX46,
TEX9, TFAM, TFAP2A, TFAP2E-AS1, TFCP2, TFDP2, TFE3, TFEB, TFG, TFIP11, TFIP11-DT, TFPT, TFR2, TFRC, TGFB1, TGFBR2, TGIF1, TGIF2, TGIF2-RAB5IF, TGM2, TGM5, TGM6, TGM7, TGS1, THADA,
THAP12, THAP2, THAP4, THAP5, THAP7, THAP7-AS1, THAP8, THAP9, THAP9-AS1, THBS1, THBS3, THBS3-AS1, THEM4, THEM5, THEM6, THEMIS2, THG1L, THNSL1, THOC1, THOC2, THOC3, THOC5, THOC7, THOP1, THSD1,
THTPA, THUMPD1, THUMPD2, THUMPD3, THUMPD3-AS1, THYN1, TIAL1, TICAM2, TICRR, TIE1, TIFA, TIGAR, TIGD1, TIGD4, TIGD5, TIGD7, TIMELESS, TIMM10B, TIMM17B, TIMM22, TIMM23, TIMM23B, TIMM29, TIMM44, TIMM50,
TIMM8A, TIMM9, TIMMDC1, TIMP1, TIMP2, TIMP3, TIMP4, TINAGL1, TINF2, TIPARP, TIPE1, TIPIN, TIPRL, TJAP1, TJP2, TJP3, TK1, TK2, TKFC, TLCD1, TLCD3B, TLCD5, TLE2, TLE3, TLE6,
TLE7, TLK1, TLK2, TLL2, TLN1, TLN2, TLR1, TLR6, TLX1, TLX1NB, TM2D1, TM2D3, TM4SF5, TM7SF3, TM9SF1, TM9SF4, TMA7, TMA7B, TMBIM1, TMBIM4, TMC4, TMC6, TMCC1, TMCC1-DT, TMCO4,
TMED1, TMED10, TMED2, TMED3, TMED4, TMED7, TMED7-TICAM2, TMED8, TMED9, TMEM101, TMEM105, TMEM106B, TMEM109, TMEM109-DT, TMEM115, TMEM116, TMEM120A, TMEM120B, TMEM121, TMEM123, TMEM123-DT, TMEM126A, TMEM126B, TMEM127, TMEM128,
TMEM129, TMEM131, TMEM131L, TMEM132A, TMEM132E-DT, TMEM140, TMEM143, TMEM144, TMEM145, TMEM147, TMEM147-AS1, TMEM14B, TMEM14B-DT, TMEM14C, TMEM150A, TMEM151B, TMEM158, TMEM160, TMEM161A, TMEM161B, TMEM161B-DT, TMEM165, TMEM167A, TMEM167B, TMEM167B-DT,
TMEM168, TMEM169, TMEM170B, TMEM175, TMEM176A, TMEM176B, TMEM177, TMEM179, TMEM179B, TMEM18, TMEM18-DT, TMEM182, TMEM183A, TMEM184B, TMEM184B-AS1, TMEM185A, TMEM186, TMEM187, TMEM190, TMEM191A, TMEM192, TMEM198, TMEM198B, TMEM200A, TMEM200B,
TMEM201, TMEM204, TMEM205, TMEM208, TMEM210, TMEM216, TMEM217, TMEM219, TMEM220, TMEM222, TMEM223, TMEM229A, TMEM229B, TMEM230, TMEM231, TMEM232, TMEM234, TMEM237, TMEM238, TMEM242, TMEM243, TMEM245, TMEM248, TMEM25, TMEM253,
TMEM254, TMEM256, TMEM258, TMEM259, TMEM263, TMEM263-DT, TMEM266, TMEM267, TMEM273, TMEM30CP, TMEM35B, TMEM38A, TMEM39A, TMEM39B, TMEM41A, TMEM41B, TMEM42, TMEM43, TMEM44, TMEM50A, TMEM50B, TMEM52, TMEM62, TMEM63A, TMEM63B,
TMEM64, TMEM67, TMEM69, TMEM70, TMEM71, TMEM74, TMEM74B, TMEM80, TMEM87A, TMEM9, TMEM91, TMEM94, TMEM97, TMEM9B, TMIGD2, TMLHE, TMPO, TMPO-AS1, TMPOP2, TMPPE, TMPRSS11BNL, TMPRSS3, TMPRSS4, TMSB4X, TMTC2,
TMTC3, TMTC4, TMUB1, TMUB2, TMX1, TMX2, TMX2-CTNND1, TMX3, TMX4, TNFAIP1, TNFAIP2, TNFAIP3, TNFRSF10A, TNFRSF10A-DT, TNFRSF10B, TNFRSF10D, TNFRSF13C, TNFRSF14, TNFRSF17, TNFRSF19, TNFRSF8, TNFSF12, TNFSF14, TNFSF9, TNIK,
TNIP1, TNIP2, TNK2, TNKS, TNKS2, TNKS2-DT, TNNI2, TNNT1, TNPO1, TNPO2, TNPO3, TNRC18, TNRC6B, TNRC6C, TNS1, TNS2, TNS2-AS1, TNXB, TOB1, TOB1-AS1, TOE1, TOGARAM1, TOGARAM2, TOLLIP, TOLLIP-DT,
TOM1L2, TOMM22, TOMM40L, TOMM6, TOMM7, TOMM70, TOP1, TOP1MT, TOP2B, TOP3A, TOP3B, TOP6BL, TOPBP1, TOR1AIP1, TOR1AIP2, TOR1B, TOR4A, TOX, TOX-DT, TP53, TP53BP1, TP53BP2, TP53INP1, TP53INP2, TP53TG5,
TPBG, TPCN1, TPCN2, TPD52, TPD52L1, TPD52L2, TPGS2, TPH2, TPI1P2, TPK1, TPM1, TPM2, TPM3, TPM4, TPMT, TPP1, TPP2, TPPP3, TPR, TPRA1, TPRG1, TPRG1L, TPRKB, TPRN, TPSB2,
TPT1, TPTE2-AS1, TPX2, TRA2A, TRA2B, TRABD, TRADD, TRAF2, TRAF3, TRAF3IP2, TRAF4, TRAF7, TRAIP, TRAJ30, TRAJ47, TRAK1, TRAM1, TRAM2, TRAM2-AS1, TRAP1, TRAPPC10, TRAPPC11, TRAPPC13, TRAPPC14, TRAPPC2,
TRAPPC3, TRAPPC4, TRAPPC5, TRAPPC6A, TRAPPC6B, TRAPPC9, TRAV14DV4, TRAV6, TRAV8-4, TRBV16, TRBV17, TRBV27, TRBV5-1, TRBV5-6, TRBV7-9, TRBV9, TRCG1P, TRCR1, TRDD3, TRDMT1, TRERF1, TREX1, TRGV8, TRHDE, TRIAP1,
TRIB1, TRIB2, TRIB3, TRIM11, TRIM13, TRIM14, TRIM16, TRIM16L, TRIM22, TRIM24, TRIM25, TRIM26, TRIM28, TRIM3, TRIM34, TRIM35, TRIM38, TRIM39, TRIM40, TRIM41, TRIM46, TRIM47, TRIM56, TRIM59, TRIM59-IFT80,
TRIM62, TRIM67, TRIM68, TRIM69, TRIM7, TRIM80P, TRIO, TRIOBP, TRIP10, TRIP11, TRIP12, TRIP13, TRIP4, TRIP6, TRIR, TRMO, TRMT1, TRMT10A, TRMT10B, TRMT10C, TRMT11, TRMT112, TRMT1L, TRMT2A, TRMT5,
TRMT6, TRMT61A, TRMT61B, TRNAU1AP, TRNP1, TRNT1, TRO, TRPA1, TRPC3, TRPC4AP, TRPM2, TRPS1, TRPT1, TRPV2, TRPV3, TRUB1, TRUB2, TSACC, TSC2, TSC22D1, TSC22D3, TSC22D4, TSEN34, TSEN54, TSFM,
TSG101, TSGA10, TSLIG1, TSLIG3B, TSLIG3C, TSN, TSNARE1, TSNAXIP1, TSPAN13, TSPAN17, TSPAN3, TSPAN31, TSPAN32, TSPAN4, TSPAN7, TSPAN9, TSPOAP1, TSPOAP1-AS1, TSPYL2, TSPYL4, TSR1, TSR3, TSSC4, TSSK3, TST,
TSTD1, TSTD2, TSTD3, TTC1, TTC13, TTC17, TTC19, TTC21B, TTC23, TTC23L, TTC23L-AS1, TTC27, TTC28, TTC31, TTC33, TTC34, TTC36, TTC36-AS1, TTC38, TTC39A, TTC41P, TTC7A, TTC7B-AS2, TTC8, TTC9C,
TTF1, TTI1, TTI2, TTL, TTLL1, TTLL10, TTLL11, TTLL12, TTLL13, TTLL5, TTLL8, TTLL9, TTPAL, TTYH1, TTYH3, TUBA1B, TUBA1C, TUBA3FP, TUBA4A, TUBB, TUBB2B, TUBB3, TUBB4B, TUBB8, TUBB8P1,
TUBD1, TUBG2, TUBGCP2, TUBGCP6, TULP3, TULP4, TUSC1, TUSC2, TUT1, TUT7, TVP23B, TVP23C, TVP23C-CDRT4, TWF1, TWF2, TWF2-DT, TWNK, TWSG1, TWSG1-DT, TXLNB, TXLNG, TXN, TXN2, TXNDC11, TXNDC12,
TXNDC15, TXNDC16, TXNDC17, TXNIP, TXNL1, TXNL4A, TXNL4B, TXNRD1, TXNRD2, TXNRD3, TYK2, TYW1, TZMP1, U2AF1L4, U2AF2, U2SURP, U2SURP-AS1, U47924.3, UACA, UAP1, UAP1L1, UBA1, UBA2, UBA52, UBA6,
UBA6-DT, UBA7, UBAC1, UBAC2, UBAP1, UBAP1L, UBAP2, UBAP2L, UBASH3A, UBASH3B, UBB, UBC, UBE2A, UBE2C, UBE2D1, UBE2D3, UBE2E2, UBE2F, UBE2F-SCLY, UBE2G1, UBE2H, UBE2I, UBE2J2, UBE2K, UBE2L3,
UBE2L5, UBE2L6, UBE2M, UBE2Q1, UBE2Q2, UBE2Q2P1, UBE2R2, UBE2S, UBE2V1, UBE2V1P4, UBE2V2, UBE3A, UBE3C, UBE3D, UBE4A, UBE4B, UBIAD1, UBL3, UBL4A, UBL5, UBL7, UBL7-DT, UBLCP1, UBN1, UBN2,
UBOX5, UBOX5-AS1, UBQLN1, UBQLN1-AS1, UBQLN4, UBR1, UBR3, UBR4, UBR5, UBR7, UBTD1, UBTD2, UBTF, UBXN10, UBXN11, UBXN2A, UBXN2B, UBXN7, UCHL3, UCK1, UCK2, UCP2, UFC1, UFD1, UFL1,
UFM1, UFSP2, UGCG, UGDH, UGDH-AS1, UGP2, UGT1A4, UGT3A2, UHRF2, UIMC1, ULBP1, ULBP2, ULBP3, ULK1, ULK3, ULK4, UMAD1, UNC13B, UNC13D, UNC45A, UNC5B, UNC79, UNC80, UNC93B1, UNG,
UNK, UNKL, UNKL-AS1, UPB1, UPF3A, UPK3A, UPK3B, UQCC1, UQCC2, UQCC4, UQCC6, UQCR10, UQCR11, UQCRC1, UQCRC2, UQCRH, UQCRQ, URAHP, URB1, URB2, URGCP, URGCP-MRPS24, UROD, UROS, USE1,
USF1, USF2, USH1C, USH1G, USHBP1, USO1, USP1, USP10, USP11, USP12, USP13, USP14, USP15, USP16, USP18, USP19, USP2, USP2-AS1, USP20, USP21, USP22, USP24, USP28, USP3, USP3-AS1,
USP30, USP32, USP33, USP34, USP34-DT, USP35, USP36, USP38, USP38-DT, USP39, USP4, USP40, USP42, USP44, USP46-DT, USP48, USP49, USP50, USP53, USP54, USP7, USP8, USP9X, UST, UTP11,
UTP14A, UTP15, UTP20, UTP23, UTP25, UTP3, UTP4, UVRAG, UVSSA, UXS1, UXT, UXT-AS1, VAC14, VAMP1, VAMP2, VAMP4, VAMP7, VAMP8, VANGL1, VANGL2, VAPA, VAPB, VARS1, VARS2, VASH2,
VASP, VAT1, Vault-3, VAV1, VAV3, VCF1, VCF2, VCL, VCP, VCPKMT, VDAC1, VDAC3, VEGFA, VEZT, VGF, VGLL4, VHL, VIM, VIM-AS1, VIPAS39, VIPR1, VIRMA, VIRMA-DT, VKORC1L1, VLDLR,
VLDLR-AS1, VMA21, VMA22, VMP1, VOPP1, VPREB1, VPS11, VPS13A, VPS13A-AS1, VPS13B, VPS13B-DT, VPS13C, VPS13D, VPS18, VPS25, VPS26A, VPS26B, VPS26C, VPS28, VPS29, VPS35, VPS35L, VPS36, VPS37A, VPS37B,
VPS37C, VPS37D, VPS41, VPS45, VPS4B, VPS50, VPS52, VPS53, VPS72, VPS8, VPS9D1, VPS9D1-AS1, VRK1, VRK2, VRTN, VSIG10, VTA1, VTI1B, VTRNA1-1, VTRNA1-2, VTRNA2-1, VWA1, VWA3A, VWA5A, VWA7,
WAC, WAPL, WAPL-DT, WARS2-AS1, WAS, WASF1, WASF2, WASHC2A, WASHC2C, WASHC2FP, WASHC4, WBP1, WBP2, WBP2NL, WBP4, WDCP, WDFY1, WDFY2, WDFY3, WDFY3-AS2, WDFY4, WDHD1, WDR1, WDR11, WDR11-DT,
WDR12, WDR18, WDR24, WDR26, WDR3, WDR31, WDR33, WDR36, WDR37, WDR38, WDR4, WDR41, WDR43, WDR45, WDR45B, WDR46, WDR47, WDR48, WDR5, WDR53, WDR54, WDR55, WDR59, WDR5B, WDR62,
WDR70, WDR74, WDR75, WDR77, WDR81, WDR82, WDR89, WDR90, WDR91, WDR93, WDSUB1, WDTC1, WEE1, WEE2-AS1, WFDC1, WFDC3, WHAMM, WHR1, WHRN, WIPF1, WIPF2, WIPI1, WIPI2, WIZ, WNK1,
WNT1, WNT10A, WNT10B, WNT2B, WNT3, WNT5A, WNT5A-AS1, WNT5B, WRAP53, WRN, WRNIP1, WSB1, WT1-AS, WTAP, WWC1, WWC2, WWC2-AS2, WWC3, WWP1, WWP2, WWTR1, XAB2, XDH, XIRP1, XIRP2,
XIST, XKR4-AS1, XKR5, XKR6, XKR7, XKR8, XKR9, XPA, XPNPEP1, XPO1, XPO4, XPO5, XPO6, XPO7, XPOT, XPOTP1, XRCC1, XRCC2, XRCC3, XRCC4, XRCC5, XRCC6, XRN1, XRRA1, XTBD1,
XXYLT1, XYLB, XYLT1, XYLT2, YAE1, YAE1-DT, YAF2, YAP1, YAP1-DT, YARS1, YARS2, YBEY, YBX1, YBX2, YBX3, YIF1A, YIF1B, YIPF2, YIPF3, YIPF4, YIPF5, YIPF7, YJU2, YKT6, YLPM1,
YME1L1, YPEL1, YPEL4, YPEL5, YTHDC1, YTHDC2, YTHDF2, YTHDF3, YWHAB, YWHAE, YWHAG, YWHAH, YWHAH-AS1, YWHAQP5, YWHAZ, YY1, YY1AP1, Y_RNA, Z82249.1, Z83851.1, Z92544.2, Z93241.1, Z94721.1, Z95114.4, Z96074.1,
Z98752.4, Z99572.1, Z99943.1, ZACN, ZAR1L, ZBED1, ZBED11, ZBED3-AS1, ZBED4, ZBED5, ZBED6, ZBED8, ZBED8L, ZBTB10, ZBTB12, ZBTB14, ZBTB18, ZBTB20, ZBTB21, ZBTB22, ZBTB25, ZBTB3, ZBTB34, ZBTB35, ZBTB37,
ZBTB38, ZBTB4, ZBTB40, ZBTB42, ZBTB43, ZBTB44, ZBTB44-DT, ZBTB45, ZBTB46, ZBTB47, ZBTB48, ZBTB49, ZBTB5, ZBTB7A, ZBTB7C, ZBTB8A, ZBTB9, ZC2HC1A, ZC2HC1C, ZC3H10, ZC3H11A, ZC3H12A, ZC3H13, ZC3H14, ZC3H15,
ZC3H18, ZC3H3, ZC3H4, ZC3H7A, ZC3HC1, ZC4H2, ZCCHC10P1, ZCCHC2, ZCCHC4, ZCCHC7, ZCRB1, ZCWPW2, ZDHHC1, ZDHHC11, ZDHHC12, ZDHHC14, ZDHHC2, ZDHHC20, ZDHHC21, ZDHHC23, ZDHHC3, ZDHHC4, ZDHHC5, ZDHHC8BP, ZEB1,
ZEB1-AS1, ZER1, ZFAND1, ZFAND2A, ZFAND2A-DT, ZFAND2B, ZFAND3, ZFAND3-DT, ZFAND4, ZFAND5, ZFAND6, ZFAS1, ZFAT, ZFC3H1, ZFHX2, ZFHX3, ZFP1, ZFP28, ZFP28-DT, ZFP30, ZFP41, ZFP69, ZFP69B, ZFP90, ZFP91,
ZFPL1, ZFPM1, ZFPM2, ZFR, ZFR2, ZFTRAF1, ZFX, ZFX-AS1, ZFYVE16, ZFYVE19, ZFYVE21, ZFYVE26, ZFYVE27, ZFYVE28, ZFYVE9, ZGPAT, ZGRF1, ZHX1, ZHX1-C8orf76, ZHX3, ZIK1, ZKSCAN1, ZKSCAN5, ZKSCAN7P1, ZKSCAN8,
ZMAT1, ZMAT3, ZMAT5, ZMIZ1, ZMIZ2, ZMPSTE24, ZMYM1, ZMYM2, ZMYM3, ZMYM4-AS1, ZMYND12, ZMYND15, ZMYND19, ZMYND8, ZNF10, ZNF100, ZNF107, ZNF12, ZNF121, ZNF132, ZNF133, ZNF136, ZNF138, ZNF141, ZNF142,
ZNF143, ZNF143-AS1, ZNF146, ZNF148, ZNF155, ZNF16, ZNF165, ZNF169, ZNF174, ZNF175, ZNF177, ZNF180, ZNF181, ZNF184, ZNF189, ZNF19, ZNF195, ZNF20, ZNF200, ZNF202, ZNF205, ZNF207, ZNF212, ZNF213, ZNF213-AS1,
ZNF217, ZNF219, ZNF22-AS1, ZNF221, ZNF222, ZNF223, ZNF224, ZNF225, ZNF225-AS1, ZNF226, ZNF227, ZNF23, ZNF230, ZNF230-DT, ZNF232, ZNF232-AS1, ZNF234, ZNF236, ZNF236-DT, ZNF239, ZNF25, ZNF25-DT, ZNF250, ZNF251, ZNF252P,
ZNF252P-AS1, ZNF253, ZNF254, ZNF256, ZNF26, ZNF263, ZNF264, ZNF271P, ZNF276, ZNF277, ZNF280D, ZNF281, ZNF282, ZNF283, ZNF284, ZNF285, ZNF286A, ZNF292, ZNF3, ZNF302, ZNF304, ZNF316, ZNF318, ZNF32, ZNF324,
ZNF326, ZNF329, ZNF331, ZNF333, ZNF335, ZNF341, ZNF341-AS1, ZNF343, ZNF345, ZNF346, ZNF354A, ZNF354B, ZNF354C, ZNF358, ZNF362, ZNF37A, ZNF37BP, ZNF384, ZNF385A, ZNF385C, ZNF391, ZNF394, ZNF395, ZNF396, ZNF397,
ZNF398, ZNF408, ZNF41, ZNF410, ZNF417, ZNF418, ZNF420, ZNF425, ZNF426, ZNF426-DT, ZNF429, ZNF43, ZNF430, ZNF431, ZNF432, ZNF433-AS1, ZNF436, ZNF436-AS1, ZNF438, ZNF439, ZNF440, ZNF441, ZNF442, ZNF444, ZNF445,
ZNF446, ZNF45, ZNF451, ZNF460, ZNF460-AS1, ZNF461, ZNF469, ZNF470, ZNF470-DT, ZNF48, ZNF484, ZNF485, ZNF487, ZNF488, ZNF493, ZNF496, ZNF500, ZNF501, ZNF502, ZNF506, ZNF507, ZNF511, ZNF514, ZNF517, ZNF518A,
ZNF521, ZNF524, ZNF527, ZNF529, ZNF529-AS1, ZNF530, ZNF540, ZNF542P, ZNF546, ZNF548, ZNF550, ZNF554, ZNF555, ZNF557, ZNF559, ZNF559-ZNF177, ZNF561, ZNF561-AS1, ZNF562, ZNF563, ZNF564, ZNF565, ZNF566, ZNF566-AS1, ZNF567,
ZNF568, ZNF569, ZNF56P, ZNF57, ZNF570, ZNF571-AS1, ZNF573, ZNF574, ZNF575, ZNF576, ZNF577, ZNF579, ZNF580, ZNF581, ZNF582, ZNF582-DT, ZNF583, ZNF586, ZNF587, ZNF589, ZNF593, ZNF593OS, ZNF594, ZNF594-DT, ZNF596,
ZNF598, ZNF600, ZNF605, ZNF607, ZNF608, ZNF609, ZNF613, ZNF614, ZNF616, ZNF619, ZNF620, ZNF621, ZNF622, ZNF624, ZNF627, ZNF629, ZNF638, ZNF639, ZNF649-AS1, ZNF653, ZNF654, ZNF664, ZNF667, ZNF667-AS1, ZNF669,
ZNF670, ZNF670-ZNF695, ZNF674, ZNF674-AS1, ZNF675, ZNF677, ZNF678, ZNF680, ZNF683, ZNF687, ZNF687-AS1, ZNF689, ZNF692, ZNF692-DT, ZNF699, ZNF7, ZNF70, ZNF701, ZNF706, ZNF709, ZNF71, ZNF710-AS1, ZNF714, ZNF717, ZNF721,
ZNF724, ZNF738, ZNF74, ZNF746, ZNF749, ZNF75A, ZNF76, ZNF763, ZNF766, ZNF767P, ZNF77, ZNF771, ZNF773, ZNF775, ZNF778, ZNF778-DT, ZNF780A, ZNF780B, ZNF781, ZNF782, ZNF784, ZNF785, ZNF786, ZNF79, ZNF790,
ZNF790-AS1, ZNF799, ZNF8, ZNF8-DT, ZNF8-ERVK3-1, ZNF800, ZNF805, ZNF808, ZNF813, ZNF816, ZNF816-ZNF321P, ZNF821, ZNF829, ZNF83, ZNF830, ZNF836, ZNF84, ZNF84-DT, ZNF843, ZNF844, ZNF862, ZNF865, ZNF875, ZNF879, ZNF890P,
ZNF892, ZNF91, ZNF92, ZNF93, ZNFX1, ZNHIT1, ZNHIT2, ZNHIT3, ZNRF1, ZNRF2, ZP1, ZP3, ZPR1, ZRANB3, ZSCAN2, ZSCAN20, ZSCAN21, ZSCAN23, ZSCAN25, ZSCAN26, ZSCAN30, ZSCAN31, ZSCAN32, ZSCAN5A, ZSCAN5A-AS1,
ZSCAN9, ZSWIM4, ZSWIM6, ZSWIM7, ZSWIM8, ZW10, ZWILCH, ZYG11A, ZYG11B, ZYX, ZZZ3
